# KYSE270

Organism: Homo sapiens
Source: Harmonizome dataset CCLE Cell Line Gene CNV Profiles
Set type: cell line
Association: gene-cell line associations by copy number variation of gene across cell lines
Measurement: copy number variation by microarray

disease: carcinoma, squamous cell (Cell Line Ontology, CLO_0007131)

High copy number (1219):
ZDHHC14, ZEB1-AS1, IL1RAP, ODAD2, ZEB1, LINC02877, ARL14, B3GALNT1, MTG1, SHOX2, MFSD1, TRIM59, MIR3919, RARRES1, RSRC1, GFM1, LXN, IQCJ, KPNA4, SCARNA7, C3orf80, IFT80, MIR15B, IL12A, MIR16-2,
SMC4, PDPK1, P2RY1, RAP2B, MIR5704, GPR149, DHX36, ARHGEF26, ARHGEF26-AS1, TMEM14EP, SCHIP1, IQCJ-SCHIP1, MME, LOC100507537, SLC33A1, GMPS, PPM1L, OTOL1, SPTSSB, NMD3, SLC66A1LP, PTX3, VEPH1, MLF1, ACKR4,
TOPBP1, CDV3, SRPRB, TF, BFSP2, UBA5, NPHP3, NPHP3-AS1, ACAD11, NPHP3-ACAD11, ANKRD30A, DNAJC13, AADACP1, AADACL2, KCNAB1-AS2, KCNAB1-AS1, SSR3, KCNAB1, ACP3, ASTE1, PIK3R4, COL6A6, SLITRK3, NUDT16, LOC339874,
NUDT16L2P, NEK11, ATP2C1, COL6A5, MRPL3, SNORA58, MYLK-AS1, HACD2, ADCY5, PDIA5, SEC22A, MYLK, MBNL1, MBNL1-AS1, PARP14, DTX3L, SLC49A4, PARP15, LOC100129550, LINC01192, CCDC14, ROPN1, MIR5002, SPATA16, NCEH1,
ECT2, PLCH1, NAALADL2-AS3, PA2G4P4, LINC00886, TIPARP-AS1, TIPARP, C3orf36, RAB6B, ZNF438, LYZL2, CCNL1, LINC00881, LINC00880, LEKR1, STAG1, JCAD, MAP3K8, MTPAP, IL20RB, NUP210P1, DKK1, PRKG1-AS1, C3orf22, TXNRD3,
CHST13, KLF15, UROC1, ZXDC, CFAP100, AADAC, SUCNR1, SLC35G2, NCK1, ALDH1L1-AS1, ALDH1L1-AS2, ALDH1L1, SLC41A3, BCHE, ALG1L1P, FAM86JP, MIR4789, MIR604, UMPS, MISO1, TMEM212, KPNA1, PARP9, HSPBAP1, SEMA5B,
MDGA2, SERPINI2, PCCB, TNFSF10, GHSR, ZBBX, ANAPC13, KY, CEP63, A4GNT, PTCHD3P1, LYZL1, DBR1, NME9, ARMC8, MIR938, CLDN18, MIR3975, RAB7A, CFAP92, LOC653712, RHO, H1-8, ACAD9, GP9,
ROPN1B, EFCAB12, EFCC1, RAB43, MBD4, CNBP, C18ORF21, IFT122, SNORA7B, H1-10-AS1, HMCES, COPG1, H1-10, RPL32P3, SEC61A1, PLXNA1, ABTB1, PODXL2, MCM2, TPRA1, GALNT1, EEFSEC, CNTNAP2, TRH, SOX14,
MSL2, ESR2, SLC39A6, ELP2, PRR23B, SLCO2A1, PRR23C, FOXL2NB, FOXL2, PRR23A, NMNAT3, MIR548I1, RBP1, RBP2, BAMBI, LINC00837, WAC-AS1, WAC, MUC13, LRRC77P, SLC25A36, ZMAT3, TMCC1-DT, PLD1, PDCD10,
SERPINI1, CCDC54, PISRT1, BPESC1, LINC00882, DIPK2A, CHCHD6, XRN1, PCNP, TRMT10C, LINC00578, KALRN, MGLL, EPHB1, ZBTB11-AS1, ZBTB11, RPL24, PXYLP1, SGMS1, PDCL3P4, EIF5A2, RPL22L1, CEP97, MIR569, ISY1,
ISY1-RAB43, NXPE3, SIAH2, MRAS, GOLIM4, MPP7, NFKBIZ, DZIP1L, LOC152225, MIR187, ALG1L2, TRIM42, TBL1XR1, LOC90246, DNAJB8-AS1, DNAJB8, GATA2, ERICH6, ARHGAP15, COL8A1, PLXND1, MOCOS, RUVBL1, MIR4788, AMOTL2,
MRPS22, MIR551B, COPB2, RPN1, LINC01565, CDC50CP, TUSC7, OSBPL11, MIR5092, HEG1, SLC12A8, ITGB5, SPSB4, TMCC1, WDR49, ZNF148, PAQR9, LOC100507389, LOC100289361, SLC9A9-AS1, CHST2, U2SURP, TRPC1, SNX4, VAMP3,
UTS2, PER3, KBTBD12, MIR548AQ, PLS1, FNDC3B, WWTR1-AS1, TNIK, SLC2A2, RNF7, LNP1, PPP2R3A, GRK7, ATP1B3, ZPLD1, TNFRSF9, PARK7, ERRFI1, PFN2, LOC646903, ANKUB1, COMMD2, RNF13, PLSCR2, PLSCR5,
PLSCR4, PLOD2, WWTR1, TM4SF4, PLSCR1, NLGN1, TM4SF1, TM4SF18, FAIM, CEP70, SERP1, EIF2A, TOMM70, SLC7A14, MIR3921, ARB2BP, ESYT3, SENP7, COL6A4P2, RYK, RASA2, IMPG2, ZIC4, ZIC1, DUBR,
KCNMB2, ZBTB38, ATR, CLDN11, LOC100132831, KYNU, CIP2A, NECTIN3-AS1, NECTIN3, ALCAM, ZBED2, PCOLCE2, CD96, MIR4632, NIT2, PLCXD2, PIK3CB, ASTN2-AS1, MIR567, C3orf52, PRDM2, GCSAM, TBC1D23, FGGY, SLC9C1,
EPC1, TAGLN3, PHLDB2, ABHD10, TMPRSS7, SELENOT, TSC22D2, CBLB, EGFEM1P, GK5, CMSS1, FILIP1L, TMEM45A, CPA3, AGTR1, CPB1, CYP4F12, ABI3BP, DRAXIN, MAD2L2, FBXO2, FBXO6, DISP3, PRKCI, SKIL,
HHLA2, MYH15, BTLA, LINC01014, RETNLB, TRAT1, EIF2D, TFDP2, IGSF11-AS1, CFAP107, AADACL4, DFFA, AADACL3, CORT, CENPS-CORT, CENPS, DHRS3, PRAMEF12, USP13, MIR198, CD200R1L, MRPL47, NDUFB5, ACTL6A, PLOD1,
CD200R1, MIIP, MFN2, AGTRAP, KIAA2013, FSTL1, MTHFR, MFN1, GNB4, ZNF639, TNFRSF8, SLC35A5, KCNMB3, LINC00635, RNU6-48P, DZIP3, PDPN, TNFRSF1B, CLSTN2, CD200, ANGPTL7, MTOR-AS1, MIR34A, UBIAD1, LRRC58,
NR1I2, GPR156, GSK3B, UPK1B, B4GALT4, NXPH2, SPOPL, MIR4748, TMED1, MIR199A1, C19orf38, TEX55, SVIL, YY1P2, IFT57, RPRD1A, SLC45A1, OR5H6, ASRGL1, LOC400736, FBXO44, OR5H14, OR5AC2, OR5H1, OR5H15,
GABRR3, PAPPA, TIMM29, YIPF2, ATG3, CARM1, LINC01205, DPPA4, ARL6, CCDC80, LRRIQ4, SAMD7, LOC100128164, SEC62, GPR160, GUCA1C, SMIM1, GFOD3P, CCDC27, HNMT, LINC01134, RBP7, LRRC47, DFFB, C1orf174,
TARDBP, MASP2, LOC284661, BBX, GPR157, CEP104, CIROZ, NPPA, NPPA-AS1, NPPB, CLCN6, LINC00636, PRAMEF1, MTOR, SRM, EXOSC10, VPS13D, MIR4796, CFAP91, COX17, POPDC2, PRAMEF11, PLA1A, ARHGAP31, ADPRH,
CD47, CD80, TMEM39A, TIMMDC1, POGLUT1, GYG1, MIR4689, MIR4417, ILF3-DT, OR5K1, CLDND1, GPR15, OR5K2, CPOX, ST3GAL6-AS1, AJAP1, P2RY13, PEX14, ATG4D, OR5K4, MIR1238, OR5K3, TMEM201, RIOX2, NMNAT1,
CRYBG3, HLTF, HLTF-AS1, HPS3, RMP64, OR5H2, MIR4446, SPICE1, SIDT1, CFAP44-AS1, PRAMEF16, CFAP44, LRRC38, POLQ, LRRC34, NDUFB4, RABL3, HGD, GTF2E1, PHC3, CP, SLC2A5, SLC2A7, LINC00488, C3orf85,
HCLS1, DPPA2, LRRC31, WRAP73, TPRG1L, PGD, TP73, CASZ1, LINC01346, ACOT7, CA6, UBE4B, GPR153, HES3, RPL22, RNF207, ICMT, CHD5, MIR638, QTRT1, ILF3, GPR87, DNM2, SLC44A2, ST3GAL6,
GPR171, P2RY14, P2RY12, IGSF10, MIR5186, CDKN2D, KRI1, AP1M2, LZIC, CTNNBIP1, SPC24, SMARCA4, PRAMEF17, NAA50, USF3, PRAMEF14, PRAMEF15, PRAMEF9, SLC15A2, STXBP5L, EAF2, ARGFX, MIR551A, LOC100507600, LCT,
MCM6, CXCR4, DARS1, DRD3, ZNF80, QTRT2, HES2, ESPN, MIR4252, TRAPPC10, AGPAT3, KCNAB2, BOC, MYNN, TERC, ACTRT3, CLRN1, CLRN1-AS1, DCBLD2, ATP6V1A, PIK3CD-AS1, ZDHHC23, UBXN4, MIR128-1, CCDC191,
LDLR, FBXO40, NOL9, PLEKHG5, TAS1R1, TNFRSF25, PRAMEF19, LOC391003, ZBTB48, THAP3, PHF13, KLHL21, DNAJC11, SI, IQCB1, GOLGB1, CLSTN1, MIR568, TIGIT, KEAP1, ZNF488, LINC00160, LINC01426, SHFL, RDH8,
COL5A3, C3P1, OLFM2, ACSL4, S1PR5, TMEM205, CCDC159, PLPPR2, RAB3D, SWSAP1, MED12L, PIK3CD, MIR4251, PRDM16-DT, ACTRT2, GRAMD1C, GLG1, ZBTB20-AS1, EIF3G, MIR4322, DNMT1, S1PR2, SNORD105, SNORD105B, P2RY11,
MRPL4, PPAN-P2RY11, ICAM1, PPAN, H6PD, ANGPTL6, ENO1-AS1, ICAM5, ICAM4, ENO1, TSPAN16, ELK2AP, COA1, ARHGEF16, MEGF6, FER1L4, ZNF653, ACP5, ZNF627, ELOF1, PRKCSH, ODAD3, CNN1, ECSIT, ELAVL3,
RGL3, EPOR, ERGIC3, CAMTA1, ANGPTL8, KANK2, PRAMEF20, GDF2, GDF10, RBP3, CDC37, MIR1181, SIX4, ZGLP1, FDX2, RAVER1, FA2H, MLKL, RFWD3, MORC1, ZNF433, ZNF763, ZNF878, ZNF844, NPHP4,
ZNF625, MNAT1, ZNF136, ZNF700, ZNF439, ZNF69, DOCK6, EIF6, SACK1C, MMP24, LINC00879, RTL5, FLJ44635, PIN4, ERCC6L, ICAM3, TYK2, XPR1, FLJ31662, SPSB1, CSTF2T, GDF5, UQCC1, ACBD6, PRDM16,
PTP4A2, CEP250, LRP1B, TIMM23, ZNF788P, ZNF20, ZNF625-ZNF20, ZNF44, ZNF441, ZNF491, ZNF440, ZNF833P, ZNF823, MAP1LC3A, PROCR, EDEM2, MIR644A, DYNLRB1, C20orf173, UOX, SAMD13, DNASE2B, LY75, LY75-CD302, NRXN3,
RPS4X, ZNHIT6, TP53INP2, HMGB3P1, ZNF442, ZNF563, CCN1, ACSS2, MYH7B, MIR499A, MIR499B, PTBP2, CYP4A11, GSS, IGSF11, CEPT1, DRAM2, CYP4X1, ASIP, ZNF799, R3HDM1, DGKH, GAP43, HNRNPCL2, CD24,
WDR77, C1orf162, LSAMP, TFG, GNG5, RPF1, SSX2IP, CTBS, LINC01555, NCOA6, MCOLN2, LPAR3, LINC01160, PDE4A, RWDD3, PRKACB, TLCD4, PIGU, EPHA6, TMEM108, MSMB, DDX20, INKA2-AS1, SLC71A1, INKA2,
SLC35A3, NCOA4, SASS6, CYP4Z2P, CYP4B1, AGL, TTLL7, ODF2L, CLCA2, CYP4A22, CYP4Z1, AHCY, CHI3L2, DENND2D, LRIF1, CD53, PIK3CA, COL24A1, LRRC39, FOXE3, FOXD2-AS1, FOXD2, CMPK1, PLCH2, PANK4,
HES5, PRXL2B, OVGP1, LOC115110, TNFRSF14, ATP5PB, MMEL1, TRPC4AP, TAL1, PDZK1IP1, LINC00853, STIL, LOC100129534, ITCH, NHSL2, MCOLN3, LINC01140, RAP1A, GGT7, BRDT, MIR664A, SNORA36B, MIR4423, ASTN2, DNAI3,
LMO4, RAB3GAP2, AURKAP1, CIMAP3, MIR215, MIR194-1, IARS2, PGBP, MORN1, ALG14, ADGRG7, C1orf146, BTBD8, EPHX4, FAAHP1, TLCD4-RWDD3, RPAP2, GLMN, CNN3, LOC729970, LOC646626, BCL10, SYDE2, C1orf52, DBT,
HS2ST1, TRMT13, TEX38, EFCAB14-AS1, EFCAB14, KLHL17, CLCA4, PLEKHN1, ID4, CLCA1, FNDC10, MIB2, ATAD3A, TMEM240, INO80C, RER1, PEX10, HES4, GABRD, PERM1, ISG15, FAAP20, SKI, TTC34, SOX4,
SLC25A33, MBOAT1, MIR548A1, LOC100130417, TMEM52, CALML6, MIR3134, ATPAF1, CFAP74, SNORD21, LINC01364, BPNT1, MARK1, DPYD-AS1, SLC30A10, EPRS1, RNU5F-1, ZNF397, ZSCAN30, ZNF271P, ZNF24, ZNF396, SLC44A3, MIR5698, MIR553,
PALMD, RTCA, NSUN3, SSU72, AURKAIP1, GBP3, SLC35E2B, KNCN, MKNK1-AS1, DMBX1, MKNK1, MOB3C, MMP23B, MXRA8, CLCA3P, NADK, KCNA3, LOC148413, MRPL20, F3, CCNL2, VWA1, ANKRD65, TMEM278, ATAD3C,
ATAD3B, NSUN4, FAAH, NOC2L, DHFR2, DTNA, SH3GLB1, TMEM69, RBM15, LOC440600, SELENOF, HPDL, MUTYH, TOE1, PRKCZ, NASP, CCDC17, RPS15AP10, LINC00869, MMACHC, PRDX1, CCDC163, GPBP1L1, NUDT4B, LOC100131564,
DR1, GFI1, EVI5, H2BC18, RNF144B, PLPPR5, SLC16A4, LAMTOR5, DNAJA1P5, LYPLAL1, STX19, ARL13B, CPTP, TAS1R3, PROK1, DVL1, GCLM, INTS11, PUSL1, MIR760, ACAP3, ASAH2B, NAALADL2, RPL5, SNORA66,
MAPRE2, UQCRH, TSPAN1, LRRC41, LURAP1, POMGNT1, RAD54L, LRRC8C-DT, LRRC8C, LRRC8D, GEMIN8P4, MTF2, EXTL2, SAMD11, KCNC4, PRAMEF10, PRAMEF4, LINC01144, TESK2, PLPPR4, OLFM3, CYMP, KCNA2, KCNA10, STMND1,
AKR1A1, LOC100129046, FNBP1L, UROD, HECTD3, NBPF4, ZSWIM5, LYPLAL1-AS1, SNX7, TGFB2-AS1, KLHL27, RNF223, SLC30A7, GPATCH2, ABCD3, DPH5, S1PR1, SCNN1D, GPR88, KCND3, TMED5, CCDC18, MMP23A, DIPK1A, KYAT3,
RBMXL1, GTF2B, ZNF326, CDC14A, TMEM53, MIR5584, TGFB2, PKN2, VAV3-AS1, GBP5, GBP1P1, GBP6, LRRC8B, ABCA4, MIR140, SLC25A24, AGRN, GBP1, LOC100288069, LINC00210, EIF2B3, TAFA3, RHOC, MOV10, PPM1J,
RERE, RRP15, CAPZA1, HFM1, CDC7, LINC01342, HSP90B3P, ST7L, MIR429, MIR200A, MIR200B, C1orf159, LRIG2, AKR7A2P1, LOC100129620, BCAR3, DNTTIP2, VCAM1, GBP2, GBP7, LINC01349, KIF2C, SNORD46, SNORD55, BEST4,
SNORD38B, SNORD38A, RPS8, DYNLT4, BTBD19, PLK3, ARHGAP29, ERG, TNFRSF18, PTCH2, B3GALT6, TTLL10, SDF4, TNFRSF4, FRRS1, LOC729987, RNF220, MIR137, MIR2682, MIR4256, WNT2B, LOC643441, E2F3, AGAP7P, SLC16A1,
UBL4B, STRIP1, ALX3, SLC6A17, GNB1, GBP4, RBM24, MIR137HG, BARHL2, ARMH1, KLF17, PCSK1, C1QTNF12, CSF1, UBE2J2, ADORA3, AHCYL1, GSTM3, EPS8L3, WWP2, DMAP1, ERI3, LOC100129138, FAM41C, ZNF644,
PRMT6, LINC00115, CHIAP2, A1CF, MED8, HYI, SZT2, AKNAD1, CDKAL1, TGFBR3, KCTD3, MAST2, GPR61, SYPL2, CYB561D1, ATXN7L2, AMIGO1, GNAI3, CAP2

Low copy number (323):
HEATR5B, MIR1182, ARV1, ZNF468, FUT2BP, DTX2, LYPD6B, ZP3, MAGI1, RAD51B, SMAD1, TEX41, MAGI1-AS1, FAM89A, TTC13, EZH2, TFEC, NEK10, INHBA-AS1, ATP7A, NEB, GAREM1, MIR4773-1, RIF1, MIR4773-2,
TNFAIP6, RBM43, NMI, FHL2, MRPS9, TSLIG2, GPR45, TGFBRAP1, LINC01114, POU3F3, PANTR1, LINC01102, KIF5C, EPC2, STAM2, ARL5A, RND3, MMADHC, AKT3, SWT1, HSP90AB2P, DPY19L2, KMT2C, ZEB2-AS1, PGBD2,
ZEB2, POLR2E, FUT2, LOC285000, TTC28, ORM1, DEK, LYPD6, ORC4, PABPC1P2, WHRN, MIR3136, TMF1, MIR4272, KBTBD8, IFT88, LRRN1, OR2T2, ZNF692, ZNF672, GPX4, CTNNB1, JADE2, PARD3, LCE3E,
ULK4, ARL6IP5, LMOD3, UBA3, C4orf36, LOC100506746, GLIDR, AKNA, ABLIM3, SYNPR-AS1, MIR3124, TUBBP5, DEFB109A, CCDC83, SGSM3, FAM66A, HMGCLL1, KAT6B, GPR27, PROK2, FAM86C2P, NALCN, CCND2, RAB17, PRLH,
SYNPR, SH3BP5L, FRG2C, MIR1324, LINC00960, SHQ1, LINC00870, ACVR2A, GXYLT2, EPB41L4B, KIAA0825, CACNB4, HTR1F, C3orf38, ZNF654, CGGBP1, MIR1284, EOGT, FSTL4, POU1F1, MIR4795, CHMP2B, SIGLEC14, SBNO2, LOC100287010,
EBLN2, GATB, MIR4273, MIR5688, SLC25A26, TBC1D19, VGLL3, AFF1, PARD3B, FRMD4B, DYTN, RYBP, PPP4R2, NUBPL, EIF4E3, COL27A1, CADM2-AS2, PSG9, MLPH, MALT1, EIF5AL1, ARHGAP21, MITF, ARHGEF7, ORM2,
PDZRN3, SPATA31A1, SCAPER, NCK2, MIR548Q, LRRN3, SYK, ATP8A2, SUCLG2, AKAP13, LRRFIP1, LRIG1, ADGRL3, OCLM, PRG4, ODR4, TPR, PTGS2, MBD5, LOC642846, PRKG1, RGS18, FOXP1, OR2T29, PDC,
DYSF, KCNG2, CIMAP1B, FFAR3, ZNF717, TAFA1, PLA2G4A, PSG4, ZNF490, PPP6R3, SPTA1, MTHFD1L, ZC3H3, MIR4772, IL18R1, IL18RAP, IL33R, TAFA4, LOC284344, RGS21, ANK1, TMEM182, SLC67A2, SLC9A2, RNU12,
ATP5MGL, CYB5R3, HMCN1, A4GALT, CLTC, ME3, OR2G6, RGS13, RGS1, LRRTM4, BRINP3, POLDIP3, ARFGAP3, IL1R2, RGS2, GLI3, ANKRD11, RGPD3, IL36R, IL1R1, FAM27C, GLRX2, ECRG4, ST6GAL2, PLGLA,
SLC9A4, MIR1278, RGPD4-DT, RO60, FAM86DP, PACSIN2, USF2, HAMP, LSR, MCAT, BIK, TTLL1, PRPF19, ZP1, SLC15A3, PTGDR2, CCDC86, TMEM109, TMEM132A, MS4A10, MS4A15, UCHL5, MS4A8, UXS1, LOC440704,
FAM187B, LINC01106, LINC00301, ELP4, LINC01347, MOB4, MARS2, ASIC2, RFTN2, VN1R5, MIR3916, AHCTF1, FARS2, C2orf66, GTF3C3, LOC100130452, ROBO1, MIR5196, CD6, MSTN, RNF187, ABCB10, NUP133, DUSP5P1, ACTA1,
ZNF669, LINC02897, ORMDL1, PMS1, FAM27B, HSPE1, HSPD1, HSPE1-MOB4, SF3B1, COQ10B, ASNSD1, OR2W3, OR2T8, OR2M1P, SLC40A1, ZNF496, GCSAML-AS1, OR2C3, OR2W5, OR2M5, OR2B11, ZNF695, OR2AK2, OR2L8, CCDC150,
ETV2, UPK1A-AS1, ZBTB32, UPK1A, COX6B1, TMEM147, ATP4A, GAPDHS, LOC100506469, HSPB6, PROSER3, LIN37, ARHGAP33, PRODH2, HAUS5, RBM42, U2AF1L4, IGFLR1, PSENEN, HIBCH, CD22, PGBD5, CNTN3
